Relations of Homo sapiens DPH1 in curated interaction databases, through Pathway Commons

DPH1 interacts with APEX1 (BioGRID) [PMID 28986522]; AR (BioGRID) [PMID 32814769]; ARSG (IntAct/BioGRID) [PMID 28514442, 33961781]; BAG2 (BioGRID) [PMID 33961781]; C19orf38 (BioGRID) [PMID 33961781]; CAMK2D (IntAct/BioGRID) [PMID 28514442, 33961781]; CARD8 (IntAct/BioGRID) [PMID 26186194, 28514442, 33961781]; CTBP2 (BioGRID) [PMID 30585266]; DCAF13 (BioGRID) [PMID 29499938]; DNAJC24 (BioGRID) [PMID 33957083]; DPH2 (BioGRID) [PMID 26344197, 35271311]; EDAR (BioGRID) [PMID 33961781]; EEF2 (BioGRID) [PMID 26344197]; EFNB2 (IntAct/BioGRID) [PMID 26186194, 28514442, 33961781]; FAM219B (BioGRID) [PMID 33961781]; FAS (IntAct/BioGRID) [PMID 26186194, 28514442, 33961781]; GFOD1 (BioGRID) [PMID 26186194, 33961781]; GUSBP5 (BioGRID) [PMID 33961781]; HSPA1A (BioGRID) [PMID 33961781]; HSPA1B (BioGRID) [PMID 33961781]; HSPA5 (BioGRID/HPRD) [PMID 11013075]; HSPA7 (BioGRID) [PMID 33961781]; HSPA8 (IntAct/BioGRID) [PMID 29568061, 33961781]; ICAM4 (BioGRID) [PMID 33961781]; IL17B (BioGRID) [PMID 33961781].
DPH1 interacts with IMPDH1 (IntAct/BioGRID) [PMID 28514442, 33961781]; KPTN (IntAct/BioGRID) [PMID 26186194, 28514442, 33961781]; MID1IP1 (BioGRID) [PMID 33961781]; MMS19 (BioGRID) [PMID 22678362]; MOV10 (BioGRID) [PMID 22658674]; MYCL (IntAct/BioGRID) [PMID 28514442, 33961781]; NHERF2 (BioGRID) [PMID 33961781]; NXF1 (BioGRID) [PMID 22658674]; P2RX5 (IntAct/BioGRID) [PMID 28514442, 33961781]; PLSCR4 (BioGRID) [PMID 26186194, 33961781]; PMEL (BioGRID) [PMID 33961781]; PRKN (BioGRID) [PMID 35256949]; PRPF4 (IntAct/BioGRID) [PMID 26496610]; PRPS2 (BioGRID) [PMID 33961781]; RAB30 (IntAct/BioGRID) [PMID 28514442, 33961781]; RBM8A (BioGRID/HPRD) [PMID 11013075]; RGS20 (IntAct/BioGRID) [PMID 28514442, 33961781]; SLC31A1 (BioGRID) [PMID 33961781]; SPINT2 (IntAct/BioGRID) [PMID 26186194, 28514442, 33961781]; STIM2 (BioGRID) [PMID 33961781]; SULT4A1 (BioGRID) [PMID 26186194]; TFCP2 (IntAct/BioGRID) [PMID 25416956]; TNFRSF1A (IntAct/BioGRID) [PMID 28514442, 33961781]; TP53 (BioGRID) [PMID 20308539]; TP63 (BioGRID) [PMID 20308539].
DPH1 interacts with TP73 (BioGRID) [PMID 20308539]; TULP3 (IntAct/BioGRID) [PMID 28514442, 33961781]; UBC (BioGRID) [PMID 18931663]; VAC14 (BioGRID) [PMID 33961781]; WIPI2 (IntAct/BioGRID) [PMID 26186194, 28514442, 33961781]; ZC2HC1B (BioGRID) [PMID 33961781]; ZNRD2 (IntAct/BioGRID) [PMID 28514442, 33961781].
DPH1 is affected by tetra-mu3-sulfido-tetrairon (IntAct) [PMID 14681455, 30877278, 31463593].
DPH1 is in a complex with DPH2 (IntAct) [PMID 14681455, 30877278, 31463593].